Cone-rod dystrophy
Homo sapiens, Enrichr library Rare Diseases GeneRIF ARCHS4 Predictions

Set type: genes associated with a disease
Resource: https://www.ncbi.nlm.nih.gov/gene/about-generif

Genes (200):
ABCA4, ABCA9, AC008072.1, AC156455.2, ACOT11, ADAM32, ADAMTSL3, AGBL4, AGO3, AKR1B15, AL023806.1, ALMS1, ANKLE1, ANO2, AP002962.1, AP4S1, APOL4, ARHGAP28, ASB3, ASPA, ASTN2, ATP10B, ATP9B, B4GALNT2, BCO1,
C2orf81, C5AR2, CA5A, CAPS2, CATSPERB, CCDC122, CCDC125, CCDC158, CCDC169, CCDC27, CCDC30, CFAP221, CFAP69, CFAP92, CFAP97D1, CLN5, CTD-2554C21.2, CYB5R5, DCDC1, DDHD1, DPY19L2P2, DRC8, DYNAP, EFCAB12, EFCAB3,
EFCAB6, EFHC1, EPB41L4A, EPPIN, ERVW-1, EYS, FAM153B, FAM153CP, FAM221A, FAM227A, FAM228B, FAM241A, FAM47E, FBXL2, FBXO15, FBXO24, FER1L5, FGF13, FOXL2NB, FRK, FSIP2, GALR1, GLIPR1L2, GNAT1, GSG1,
GSTO2, GTF2IP7, HCAR1, HELB, HNRNPA1P54, HSD17B2, HTN1, HTN3, HYKK, IGFL4, IMPG1, IMPG2, INO80C, INTU, KCNE4, KCNV1, KCNV2, KIAA1328, KIAA2012, LDHAL6CP, LHFPL5, LINC02898, LRRC37A3, LRRC74B, MBD5,
MCF2L2, MEIOC, MIPOL1, MORN3, MTRFR, MYCBPAP, MYLK3, NOPCHAP1, NPFFR1, NRL, NXNL2, ODF2L, OLA1P3, OR7D2, PCARE, PCDHA4, PCDHGA8, PDE6A, PKD1L2, PLEKHA5, POTEC, POU5F2, PPIAL4G, PRDM7, RANBP17,
RASEF, RBP3, RCVRN, REDIC1, RGPD5, RGR, RHO, RILPL1, RLBP1, RORB, RP1-76C18.1, RP11-10O17.1, RP11-124L9.2, RP11-153M7.3, RP11-307A17.2, RP11-453N18.1, RP11-455G16.1, RP11-526A4.1, RP11-536C10.3, RP11-749H20.3, RP5-1000K24.2, RP5-1063M23.3, RPAP2, RPE65, RPS6KA5,
RSPH10B2, SAG, SBF2, SFXN2, SHISA9, SLC14A2, SLC1A7, SLC22A8, SLC6A20, SPATA6L, SRD5A1, STK33, STPG1, SULT1B1, TCAF2, TCF23, TCTN1, TCTN2, TEX35, TEX9, TIGD1, TMC2, TMEM182, TMEM212, TOGARAM2,
TPH2, TPRXL, TRAPPC3L, TRIM73, TTC34, TTC7B, USH2A, WTIP, XRCC2, YWHAQP5, ZBTB8B, ZC3H11D, ZNF19, ZNF280D, ZNF37A, ZNF37BP, ZNF382, ZNF385C, ZNF471, ZNF621, ZNF670-ZNF695, ZNF713, ZNF793, ZNF814, ZNF891
